Set: mir19a
Species: Homo sapiens
Database: Harmonizome dataset GeneRIF Biological Term Annotations
Description: microRNA 19a. microRNAs (miRNAs) are short (20-24 nt) non-coding RNAs that are involved in post-transcriptional regulation of gene expression in multicellular organisms by affecting both the stability and translation of mRNAs. miRNAs are transcribed by RNA polymerase II as part of capped and polyadenylated primary transcripts (pri-miRNAs) that can be either protein-coding or non-coding. The primary transcript is cleaved by the Drosha ribonuclease III enzyme to produce an approximately 70-nt stem-loop precursor miRNA (pre-miRNA), which is further cleaved by the cytoplasmic Dicer ribonuclease to generate the mature miRNA and antisense miRNA star (miRNA*) products. The mature miRNA is incorporated into a RNA-induced silencing complex (RISC), which recognizes target mRNAs through imperfect base pairing with the miRNA and most commonly results in translational inhibition or destabilization of the target mRNA. The RefSeq represents the predicted microRNA stem-loop. [provided by RefSeq, Sep 2009] (NCBI Entrez Gene Database, 406979)
Set type: biological term
Association: gene-biological term associations from literature-supported statements describing functions of genes
Measurement: association by literature curation

Genes (13):
MIR18A, TNF, F3, SOCS1, TIMP2, CCND1, SOCS3, BARD1, MIR155, MIR503, PTEN, PTP4A3, MIR19A
